Organism: Homo sapiens
Source: MSigDB 2026.2.Hs, GO cellular component

Members (8):
- LSM4 (LSM4 homolog, U6 small nuclear RNA and mRNA degradation associated)
- LSM2 (LSM2 homolog, U6 small nuclear RNA and mRNA degradation associated)
- LSM8 (LSM8 homolog, U6 small nuclear RNA associated)
- LSM6 (LSM6 homolog, U6 small nuclear RNA and mRNA degradation associated)
- LSM3 (LSM3 homolog, U6 small nuclear RNA and mRNA degradation associated)
- LSM5 (LSM5 homolog, U6 small nuclear RNA and mRNA degradation associated)
- SART3 (spliceosome associated factor 3, U4/U6 recycling protein)
- LSM7 (LSM7 homolog, U6 small nuclear RNA and mRNA degradation associated)

Gene set: GOCC_U6ATAC_SNRNP
U6atac snRNP
Exact source: GO:0005691
